GOCC_PRESYNAPTIC_ENDOSOME
Mus musculus, MSigDB 2026.2.Mm, GO cellular component

presynaptic endosome

Exact source: GO:0098830

Members (12):
- Ap3d1 (adaptor-related protein complex 3, delta 1 subunit)
- Ctsd (cathepsin D)
- Eea1 (early endosome antigen 1)
- Pik3c3 (phosphatidylinositol 3-kinase catalytic subunit type 3)
- Rab11a (RAB11A, member RAS oncogene family)
- Rab5a (RAB5A, member RAS oncogene family)
- Rab7 (RAB7, member RAS oncogene family)
- Rabgef1 (RAB guanine nucleotide exchange factor (GEF) 1)
- Snx4 (sorting nexin 4)
- Vac14 (Vac14 homolog (S. cerevisiae))
- Vamp4 (vesicle-associated membrane protein 4)
- Vti1b (vesicle transport through interaction with t-SNAREs 1B)
